microRNA set: Utp4
Species: Mus musculus
Database: miEAA, miRTarBase mature

microRNAs (5):
mmu-miR-1953, mmu-miR-495-3p, mmu-miR-450b-3p, mmu-miR-3100-5p, mmu-miR-1192
